# Myopathy tubular aggregate

Organism: Homo sapiens
Source: Enrichr library Rare Diseases AutoRIF Gene Lists
Set type: genes associated with a disease
Resource: https://amp.pharm.mssm.edu/geneshot/

Genes (25):
ACTA1, AFM, CA2, CAD, CASQ1, CAST, CHD7, COIL, DOK7, DPAGT1, FLNC, GFPT1, IRF4, MTM1, MTOR, NOG, NUCLEOLIN, ORAI1, PAM, POLE, RYR1, SOD1, STIM1, STIM2, VAPB
